# translation termination pathway

Organism: Homo sapiens
Source: Rat Genome Database Pathway Ontology annotations
Evidence codes: TAS traceable author statement

Translation termination occurs when a stop codon is read, followed by splitting of the ribosomal subunits and their recycling. Ribosome recycling also happens in the case of aberrantly stalled ribosomes due to features of the mRNA, absence of a stop codon or its premature presence. In these cases mRNA surveillance mechanisms trigger appropriate mRNA decay pathways.

Genes annotated directly (5):
- ABCE1 (ATP binding cassette subfamily E member 1): TAS PMID:23031510; TAS PMID:23091275
- ETF1 (eukaryotic translation termination factor 1): TAS PMID:22751155
- GSPT1 (G1 to S phase transition 1): TAS PMID:22751155
- HBS1L (HBS1 like translational GTPase): TAS PMID:23031510
- PELO (pelota mRNA surveillance and ribosome rescue factor): TAS PMID:23031510

Identifier: PW:0000582
Parent terms: part of translation pathway
